single-stranded DNA exodeoxyribonuclease activity
Gallus gallus, Gene Ontology annotations

Catalysis of the sequential cleavage of mononucleotides from a free 5' or 3' terminus of a single-stranded DNA molecule.

Identifier: GO:0008297
Parent terms: is a DNA exonuclease activity, producing 5'-phosphomonoesters
Child terms with annotated genes: single-stranded DNA 3'-5' DNA exonuclease activity (3); single-stranded DNA 5'-3' DNA exonuclease activity (2)
Aspect: molecular function
Evidence codes: IEA electronic annotation

Genes annotated directly (1):
- MGME1 (mitochondrial genome maintenance exonuclease 1): enables, IEA

Further genes annotated to more specific terms (4):
POLG, EXD2, POLE, EXO1
